Aspergillus fumigatus Af293: curated Gene Ontology annotations (part 2 of 4)
Source: UniProt-GOA
Evidence codes: EXP inferred from experiment; IC inferred by curator; IDA direct assay; IEP expression pattern; IGC genomic context; IGI genetic interaction; IMP mutant phenotype; IPI physical interaction; ISA sequence alignment; ISM sequence model; ISO sequence orthology; ISS sequence or structural similarity; NAS non-traceable author statement; RCA reviewed computational analysis; TAS traceable author statement

polynucleotide 5'-hydroxyl-kinase activity (molecular function, GO:0051731)
- grc3 (Polynucleotide 5'-hydroxyl-kinase grc3): enables, ISS

pre-mRNA binding (molecular function, GO:0036002)
- cwc2: enables, ISS

prenyltransferase activity (molecular function, GO:0004659)
- CdpNPT: enables, IDA PMID:17525915; enables, IDA PMID:19421461; enables, IDA PMID:18383240
- etpPT: enables, IDA PMID:17906140; enables, IDA PMID:18481055; enables, IDA PMID:23106077
- easL: enables, IDA PMID:16397874
- ftmH (12-alpha,13-alpha-dihydroxyfumitremorgin C prenyltransferase ftmH): enables, IDA PMID:18683158

protein binding (molecular function, GO:0005515)
- gua1: enables, IPI with UniProtKB:Q4WFT3 PMID:35102890
- get4 (Golgi to ER traffic protein 4): enables, IPI with UniProtKB:Q4WE50 PMID:20554915
- get5: enables, IPI with UniProtKB:Q4WDK4 PMID:20554915

protein disulfide isomerase activity (molecular function, GO:0003756)
- AFUA_2G06150 (Protein disulfide-isomerase): enables, IDA PMID:11750136

protein folding chaperone (molecular function, GO:0044183)
- cdc123: enables, ISS

protein heterodimerization activity (molecular function, GO:0046982)
- AFUA_3G08000: enables, ISO PMID:16978390
- AFUA_2G10150: enables, ISO PMID:16978390

protein homodimerization activity (molecular function, GO:0042803)
- aspf3: enables, IDA PMID:27624005
- easF: enables, ISS
- easL: enables, IDA PMID:16397874

protein serine kinase activity (molecular function, GO:0106310)
- mpkC (Mitogen-activated protein kinase mpkC): enables, ISS
- bud32 (EKC/KEOPS complex subunit bud32): enables, ISS
- mkk2 (Mitogen-activated protein kinase kinae mkk2): enables, EXP PMID:19715768
- sakA (Mitogen-activated protein kinase sakA): enables, ISS
- mpkA (Mitogen-activated protein kinase mpkA): enables, EXP PMID:33705521
- bck1 (Mitogen-activated protein kinase kinae kinase bck1): enables, EXP PMID:19715768
- ireA: enables, ISS
- atg1 (Serine/threonine-protein kinase atg1): enables, ISS

protein serine/threonine phosphatase activity (molecular function, GO:0004722)
- ptcB (Protein phosphatase 2C homolog 2): enables, ISS

protein-cysteine S-palmitoyltransferase activity (molecular function, GO:0019706)
- erf2 (Palmitoyltransferase erf2): enables, ISS

protein-lysine-acetyltransferase activity (molecular function, GO:0061733)
- esa1: enables, ISS
- hat1 (Histone acetyltransferase type B catalytic subunit): enables, ISS

purine nucleobase transmembrane transporter activity (molecular function, GO:0005345)
- AFUA_7G05910 (Purine permease): enables, IMP PMID:17881254

rhamnogalacturonan alpha-L-rhamnopyranosyl-(1->4)-alpha-D-galactopyranosyluronide lyase activity (molecular function, GO:0046576)
- rhgB (Probable rhamnogalacturonase B): enables, ISS

scytalone dehydratase activity (molecular function, GO:0030411)
- arp1 (Scytalone dehydratase arp1): enables, IMP PMID:10515939

sequence-specific DNA binding (molecular function, GO:0043565)
- pacC (pH-response transcription factor pacC/RIM101): enables, IDA PMID:21490150

serine-type endopeptidase inhibitor activity (molecular function, GO:0004867)
- AFUA_3G14940: enables, IDA PMID:18566136

serine-type peptidase activity (molecular function, GO:0008236)
- alp1: enables, IDA PMID:20303595

signal peptidase activity (molecular function, GO:0009003)
- sec11 (Signal peptidase complex catalytic subunit sec11): enables, ISS

single-stranded DNA binding (molecular function, GO:0003697)
- AFUA_7G02200: enables, ISS

snRNA pseudouridine synthase activity (molecular function, GO:0106032)
- cbf5 (H/ACA ribonucleoprotein complex subunit cbf5): enables, ISS

squalene monooxygenase activity (molecular function, GO:0004506)
- erg1 (Squalene epoxidase erg1): enables, ISS

squalene synthase [NAD(P)H] activity (molecular function, GO:0051996)
- erg9 (Squalene synthase erg9): enables, ISS

sterol 14-demethylase activity (molecular function, GO:0008398)
- cyp51A (Sterol 14-alpha demethylase cyp51A): enables, TAS PMID:15215142

sterol 3-beta-glucosyltransferase activity (molecular function, GO:0016906)
- atg26 (Sterol 3-beta-glucosyltransferase): enables, ISS

sterol response element binding (molecular function, GO:0032810)
- srbA (Transcription regulator srbA precursor): enables, IDA PMID:22006005

superoxide dismutase activity (molecular function, GO:0004784)
- sod1 (Cytoplasmic superoxide dismutase 1): enables, ISS
- sodB: enables, ISS

tRNA (guanosine(9)-N1)-methyltransferase activity (molecular function, GO:0052905)
- trm10 (tRNA (guanine(9)-N1)-methyltransferase): enables, ISS

tetrahydroxynaphthalene reductase activity (molecular function, GO:0047039)
- arp2 (Hydroxynaphthalene reductase arp2): enables, IMP PMID:10515939

thiol S-methyltransferase activity (molecular function, GO:0018708)
- tmtA (Gliotoxin thiomethyltransferase GtmA): enables, EXP PMID:25062268; enables, EXP PMID:25126990

thioredoxin peroxidase activity (molecular function, GO:0008379)
- aspf3: enables, IDA PMID:27624005

thioredoxin-dependent peroxiredoxin activity (molecular function, GO:0140824)
- aspf3: enables, EXP PMID:27624005

toxin transmembrane transporter activity (molecular function, GO:0019534)
- gliA (MFS gliotoxin efflux transporter gliA): enables, IGC PMID:15979823; enables, IMP PMID:24847038; enables, IMP PMID:15979823

transcription cis-regulatory region binding (molecular function, GO:0000976)
- srbA: enables, IDA PMID:22260221

transferase activity (molecular function, GO:0016740)
- AFUA_6G04680: enables, IMP PMID:19822220

transferase activity, transferring alkyl or aryl (other than methyl) groups (molecular function, GO:0016765)
- easL: enables, IDA PMID:16397874

trehalose synthase activity (molecular function, GO:0102986)
- tpsA (Alpha,alpha-trehalose-phosphate synthase [UDP-forming] 1): enables, IMP PMID:20439478
- tpsB (Alpha,alpha-trehalose-phosphate synthase [UDP-forming] 2): enables, IMP PMID:20439478

tripeptidyl-peptidase activity (molecular function, GO:0008240)
- sed2 (Tripeptidyl-peptidase sed2): enables, IMP PMID:16517617

tryptophan dimethylallyltransferase activity (molecular function, GO:0050364)
- CdpNPT: enables, IDA PMID:22683356
- dmaW (Tryptophan dimethylallyltransferase): enables, EXP PMID:15870460
- easL: NOT enables, IDA PMID:16397874

ubiquitin protein ligase activity (molecular function, GO:0061630)
- cyp8 (Peptidyl-prolyl cis-trans isomerase-like 2): enables, ISS
- rad18 (Postreplication repair E3 ubiquitin-protein ligase rad18): enables, ISS
- rad5: enables, ISS

ubiquitin-protein transferase activity (molecular function, GO:0004842)
- hulA (Probable E3 ubiquitin-protein ligase hulA): enables, ISS
- AFUA_2G01130 (E2 ubiquitin-conjugating enzyme): enables, ISO PMID:16978390
- AFUA_1G03560 (Pex N-terminal domain-containing protein): enables, ISO PMID:16978390
- AFUA_2G16730 (Peroxisome assembly protein 12): enables, ISO PMID:16978390

voltage-gated calcium channel activity (molecular function, GO:0005245)
- AFUA_4G02970: enables, IDA PMID:23996062

zinc ion binding (molecular function, GO:0008270)
- cym1 (Presequence protease, mitochondrial): enables, ISS
- AFUA_2G07520: enables, ISS

zinc ion transmembrane transporter activity (molecular function, GO:0005385)
- AFUA_2G03860 (Plasma membrane low affinity zinc ion transporter): enables, IMP PMID:19460452

'de novo' UMP biosynthetic process (biological process, GO:0044205)
- pyrG (Orotidine 5'-phosphate decarboxylase): acts upstream of or within, IMP PMID:8926121

(1->3)-beta-D-glucan catabolic process (biological process, GO:0006076)
- sun1: acts upstream of or within, IDA PMID:23508952

(17Z)-protosta-17(20),24-dien-3beta-ol biosynthetic process (biological process, GO:1900581)
- helA: acts upstream of or within, IMP PMID:19951700; acts upstream of or within, IMP PMID:19216560

1,8-dihydroxynaphthalene-melanin biosynthetic process (biological process, GO:0140614)
- pptA: involved in, IMP PMID:28720735
- alb1 (Conidial pigment polyketide synthase alb1): acts upstream of or within, IMP PMID:9620950

4-aminobenzoate biosynthetic process (biological process, GO:0008153)
- AFUA_6G04820 (aminodeoxychorismate synthase): acts upstream of or within, IMP PMID:7847892

ER to Golgi ceramide transport (biological process, GO:0035621)
- svf1: involved in, ISS

ERAD pathway (biological process, GO:0036503)
- AFUA_6G04670 (Derlin): acts upstream of or within, IMP PMID:23355008
- AFUA_8G04840 (RING-type E3 ubiquitin transferase): acts upstream of or within, IMP PMID:23355008

GDP-mannose biosynthetic process (biological process, GO:0009298)
- mpg1: acts upstream of or within, IDA PMID:18757806; acts upstream of or within, IMP PMID:18757806

GDP-mannose transmembrane transport (biological process, GO:1990570)
- gmt1: acts upstream of or within, IMP PMID:23139423

GMP biosynthetic process (biological process, GO:0006177)
- gua1: involved in, IDA PMID:35102890

GPI anchor biosynthetic process (biological process, GO:0006506)
- AFUA_2G05040: acts upstream of or within, IGI with SGD:S000003052 PMID:16597698
- gwt1: acts upstream of or within, IMP PMID:22143530

L-arginine biosynthetic process (biological process, GO:0006526)
- AFUA_4G07190 (Ornithine carbamoyltransferase, mitochondrial): acts upstream of or within, IMP PMID:15365692
- AFUA_6G02910 (N-acetyltransferase domain-containing protein): acts upstream of or within, IMP PMID:23825660

L-homoserine biosynthetic process (biological process, GO:0009090)
- hom2: involved in, IDA PMID:28045392

L-lysine biosynthetic process (biological process, GO:0009085)
- pptA: involved in, IMP PMID:28720735
- AFUA_4G10460: acts upstream of or within, IMP PMID:20363898
- lys4 (Homoaconitase, mitochondrial): acts upstream of or within, IMP PMID:15052376

L-threonine biosynthetic process (biological process, GO:0009088)
- hom2: involved in, IDA PMID:28045392

L-tyrosine catabolic process (biological process, GO:0006572)
- hmgX (L-tyrosine degradation gene cluster protein hmgX): acts upstream of or within, IMP PMID:22046314
- hmgA: acts upstream of or within, IMP PMID:19028908
- hppD: acts upstream of or within, IMP PMID:19028908

Mo-molybdopterin cofactor biosynthetic process (biological process, GO:0006777)
- cnxH: involved in, ISS

N',N'',N'''-triacetylfusarinine C biosynthetic process (biological process, GO:1900551)
- hapX (bZIP transcription factor hapX): acts upstream of or within, IMP PMID:20941352
- hmg1 (3-hydroxy-3-methylglutaryl-coenzyme A reductase 1): acts upstream of or within, IMP PMID:22106303
- NRPS4 (Nonribosomal peptide synthetase sidD): acts upstream of or within, IMP PMID:22106303
- pptA: involved in, IMP PMID:28720735
- sidF (N(5)-hydroxyornithine:cis-anhydromevalonyl coenzyme A-N(5)-transacylase sidF): acts upstream of or within, IMP PMID:22106303
- sidI (Acyl-CoA ligase sidI): acts upstream of or within, IMP PMID:22106303
- sidH (Mevalonyl-coenzyme A hydratase sidH): acts upstream of or within, IMP PMID:22106303; acts upstream of or within, IMP PMID:23617799

N-glycan processing (biological process, GO:0006491)
- AFUA_6G04210 (Mannosyl-oligosaccharide glucosidase): acts upstream of or within, IMP PMID:23650256

adenylate cyclase-activating G protein-coupled receptor signaling pathway (biological process, GO:0007189)
- AFUA_1G12930 (G protein complex alpha subunit GpaB): acts upstream of or within, IMP PMID:12734751

adhesion of symbiont to host (biological process, GO:0044406)
- AFUA_2G13260 (DUF7082 domain-containing protein): acts upstream of or within, IMP PMID:19889083

adhesion of symbiont to host cell surface via host glycoprotein (biological process, GO:0141025)
- fleA (Fucose-specific lectin): involved in, EXP PMID:27058347

alkaloid biosynthetic process (biological process, GO:0009821)
- easG: acts upstream of or within, IDA PMID:20526482
- easN: acts upstream of or within, IDA PMID:19672909
- etpPT: acts upstream of or within, IDA PMID:23106077
- easL: acts upstream of or within, IDA PMID:16397874

alkaloid metabolic process (biological process, GO:0009820)
- easD: acts upstream of or within, IDA PMID:20039019

alternative respiration (biological process, GO:0010230)
- AFUA_2G05060: acts upstream of or within, IDA PMID:17425662

arabinose metabolic process (biological process, GO:0019566)
- abfB: involved in, ISS

asexual spore wall assembly (biological process, GO:0042243)
- alb1: acts upstream of or within, IMP PMID:9620950
- AFUA_3G11250 (C2H2-type domain-containing protein): acts upstream of or within, IMP PMID:19220748
- wetA (Developmental regulatory protein wetA): acts upstream of or within, IMP PMID:20966095

asexual sporulation (biological process, GO:0030436)
- AFUA_5G11230 (RAS small monomeric GTPase RasA): acts upstream of or within, IMP PMID:14732259; acts upstream of or within, IMP PMID:18606827

asexual sporulation resulting in formation of a cellular spore (biological process, GO:0043936)
- AFUA_2G12200: acts upstream of or within, IMP PMID:15322014
- AFUA_3G05650 (Alpha,alpha-trehalose-phosphate synthase subunit Tps2): acts upstream of or within, IMP PMID:20545865
- AFUA_3G08200: acts upstream of or within, IDA PMID:19240271
- mnt1 (Alpha-1,2-mannosyltransferase 1): acts upstream of or within, IMP PMID:18708564
- AFUA_2G01590 (MARVEL domain-containing protein): acts upstream of or within, IMP PMID:22289033
- AFUA_5G11230: acts upstream of or within, IMP PMID:21278230
- alp2: acts upstream of or within, IMP PMID:11100830
- rhbA: acts upstream of or within, IMP PMID:12704156
- pkaR (cAMP-dependent protein kinase regulatory subunit): acts upstream of or within, IMP PMID:16861675
- abaA (Conidiophore development regulator abaA): acts upstream of or within, IMP PMID:20966095
- AFUA_2G03390 (histone deacetylase): acts upstream of or within, IMP PMID:19940017
- AFUA_1G05210 (Guanine nucleotide-binding protein subunit gamma): acts upstream of or within, IMP PMID:19915845
- AFUA_3G10960 (Mid2 domain-containing protein): acts upstream of or within, IMP PMID:22220813
- rho1 (Rho GTPase Rho1): acts upstream of or within, IMP PMID:23264643
- chsE (Chitin synthase E): acts upstream of or within, IMP PMID:9126623
- AFUA_3G11250: acts upstream of or within, IMP PMID:19220748
- AFUA_5G08550 (Rho guanyl nucleotide exchange factor (Rom2)): acts upstream of or within, IMP PMID:23264643
- veA (Developmental and secondary metabolism regulator veA): acts upstream of or within, IMP PMID:16002655

autolysis (biological process, GO:0001896)
- AFUA_3G07110: acts upstream of or within, IMP PMID:21184840
- chiA1: acts upstream of or within, IMP PMID:21184840
- abaA: involved in, IDA PMID:20966095
- AFUA_7G05140: acts upstream of or within, IMP PMID:21184840
- AFUA_5G03530: acts upstream of or within, IMP PMID:21184840
- AFUA_8G00700: acts upstream of or within, IMP PMID:21184840

beta-D-galactofuranose biosynthetic process (biological process, GO:1901358)
- AFUA_6G02120 (Glycosyltransferase family 31 protein): acts upstream of or within, IMP PMID:24118544

beta-D-galactose catabolic process via UDP-galactose, Leloir pathway (biological process, GO:0033499)
- AFUA_3G07910: involved in, IMP PMID:24257745
- AFUA_5G10780: involved in, IMP PMID:24257745

biotin biosynthetic process (biological process, GO:0009102)
- AFUA_6G03660 (Onanonoxo-7-onima-8-eninoihtemlysoneda): acts upstream of or within, IMP PMID:20713166

branched-chain amino acid biosynthetic process (biological process, GO:0009082)
- ilvC: acts upstream of or within, IMP PMID:23028460

brevianamide F biosynthetic process (biological process, GO:1900805)
- ftmA (Nonribosomal peptide synthetase ftmA): acts upstream of or within, IMP PMID:16755625

calcium ion homeostasis (biological process, GO:0055074)
- AFUA_2G13060 (Calcineurin binding protein): acts upstream of or within, IMP PMID:19252123

calcium ion transport (biological process, GO:0006816)
- pmrA: acts upstream of or within, IGI with SGD:S000003135 PMID:16088881

calcium-mediated signaling (biological process, GO:0019722)
- AFUA_2G13060: acts upstream of or within, IMP PMID:19252123

carbohydrate catabolic process (biological process, GO:0016052)
- AFUA_2G12200: acts upstream of or within, IGI with AspGD:ASPL0000103934 PMID:21210869
- AFUA_5G08570 (cAMP-dependent protein kinase): acts upstream of or within, IGI with AspGD:ASPL0000103934 PMID:21210869

carbohydrate metabolic process (biological process, GO:0005975)
- tpsA: acts upstream of or within, IMP PMID:20439478
- tpsB: acts upstream of or within, IMP PMID:20439478
- eglC: acts upstream of or within, IDA PMID:19948732

carbohydrate phosphorylation (biological process, GO:0046835)
- AFUA_2G05910: acts upstream of or within, IDA PMID:20453072; acts upstream of or within, IMP PMID:20453072
- AFUA_6G02230: acts upstream of or within, IDA PMID:20453072; acts upstream of or within, IMP PMID:20453072

carbon catabolite repression of transcription (biological process, GO:0045013)
- creB: involved in, ISS
- creC (Probable catabolite repression protein creC): involved in, ISS

carbon utilization (biological process, GO:0015976)
- mpkC: acts upstream of or within, IMP PMID:16998074

cell adhesion (biological process, GO:0007155)
- AFUA_2G13260: acts upstream of or within, IMP PMID:23185496; acts upstream of or within, IMP PMID:19889083

cell adhesion involved in biofilm formation (biological process, GO:0043708)
- sitA (Serine/threonine-protein phosphatase sitA): acts upstream of or within, IMP PMID:25911225

cell integrity MAPK cascade (biological process, GO:0000196)
- mkk2: involved in, IMP PMID:20452278

cell redox homeostasis (biological process, GO:0045454)
- aspf3: involved in, IDA PMID:27624005

cellular heat acclimation (biological process, GO:0070370)
- mpkA: acts upstream of or within, IMP PMID:19715768
- AFUA_8G04840: acts upstream of or within, IMP PMID:23355008
- AFUA_5G08550: acts upstream of or within, IMP PMID:23264643

cellular hyperosmotic response (biological process, GO:0071474)
- sakA: acts upstream of or within, IMP PMID:16998074

cellular respiration (biological process, GO:0045333)
- AFUA_2G05060: acts upstream of or within, IMP PMID:22443190

cellular response to UV (biological process, GO:0034644)
- AFUA_1G01970 (Velvet complex subunit B): acts upstream of or within, IMP PMID:22970834
- AFUA_4G10860 (Velvet domain-containing protein): acts upstream of or within, IMP PMID:22970834

cellular response to alkaline pH (biological process, GO:0071469)
- pacC: acts upstream of or within, IMP PMID:19440982
- mpkA: acts upstream of or within, IMP PMID:22220813

cellular response to amino acid starvation (biological process, GO:0034198)
- AFUA_5G06750: acts upstream of or within, IMP PMID:18249572

cellular response to calcium ion (biological process, GO:0071277)
- crzA (C2H2 finger domain transcription factor crzA): acts upstream of or within, IMP PMID:20078882; acts upstream of or within, IMP PMID:22345349
- AFUA_2G13060: acts upstream of or within, IMP PMID:19252123
- sebA (C2H2 finger domain transcription factor sebA): acts upstream of or within, IMP PMID:22345349

cellular response to cation stress (biological process, GO:0071473)
- AFUA_2G03560 (histidine kinase): acts upstream of or within, IMP PMID:22675534

cellular response to farnesol (biological process, GO:0097308)
- AFUA_2G03560: acts upstream of or within, IMP PMID:22675534

cellular response to freezing (biological process, GO:0071497)
- AFUA_7G04520 (Uncharacterized protein): acts upstream of or within, IMP PMID:22306917

cellular response to heat (biological process, GO:0034605)
- AFUA_3G05650: acts upstream of or within, IMP PMID:20545865
- sakA: acts upstream of or within, IMP PMID:22678624
- AFUA_3G10960: acts upstream of or within, IMP PMID:22220813
- mpkA: acts upstream of or within, IMP PMID:22220813
- AFUA_4G12850 (Calnexin homolog): acts upstream of or within, IMP PMID:22163332
- sebA: acts upstream of or within, IMP PMID:22345349

cellular response to hydrogen peroxide (biological process, GO:0070301)
- AFUA_1G01970: acts upstream of or within, IMP PMID:22970834
- catB: acts upstream of or within, IMP PMID:9150225
- AFUA_4G10860: acts upstream of or within, IMP PMID:22970834
- sidI: acts upstream of or within, IMP PMID:22106303
- sidH: acts upstream of or within, IMP PMID:22106303

cellular response to hypoxia (biological process, GO:0071456)
- srbB (Transcription factor srbB): acts upstream of or within, IMP PMID:25375670
- srbA: acts upstream of or within, IMP PMID:22144905; acts upstream of or within, IMP PMID:18989462

cellular response to iron ion starvation (biological process, GO:0010106)
- fetC (Iron transport multicopper oxidase fetC): acts upstream of or within, IEP PMID:17236162
- hapX: acts upstream of or within, IMP PMID:20941352
- NRPS3 (Nonribosomal peptide synthetase sidE): acts upstream of or within, IEP PMID:17236162
- NRPS4: acts upstream of or within, IEP PMID:17236162
- freB: acts upstream of or within, IMP PMID:21840411
- NRPS2 (Nonribosomal peptide synthetase sidC): acts upstream of or within, IEP PMID:17236162; acts upstream of or within, IMP PMID:19376908
- mirC (MFS siderochrome iron transporter C): acts upstream of or within, IEP PMID:17236162
- sreA (GATA-type transcription factor sreA): acts upstream of or within, IEP PMID:17236162
- catB: acts upstream of or within, IEP PMID:17236162
- ftrA (High affinity iron permease ftrA): acts upstream of or within, IEP PMID:17236162
- mirD (MFS siderochrome iron transporter D): acts upstream of or within, IEP PMID:17236162
- lys4: acts upstream of or within, IEP PMID:17236162
- sidI: acts upstream of or within, IMP PMID:22106303
- sidA: acts upstream of or within, IEP PMID:17236162; acts upstream of or within, IMP PMID:16113265; acts upstream of or within, IMP PMID:19376908
- AFUA_8G02760 (Amino-acid transporter arg-13): acts upstream of or within, IEP PMID:17236162
- sidH: acts upstream of or within, IMP PMID:22106303

cellular response to mycotoxin (biological process, GO:0036146)
- gliT: acts upstream of or within, IMP PMID:21513890; acts upstream of or within, IMP PMID:20593880

cellular response to nitrogen starvation (biological process, GO:0006995)
- rhbA: acts upstream of or within, IEP PMID:12135576

cellular response to osmotic stress (biological process, GO:0071470)
- ptcB: acts upstream of or within, IMP PMID:25597841
- sakA: acts upstream of or within, IMP PMID:16998074
- AFUA_2G03560: acts upstream of or within, ISO PMID:18703157

cellular response to oxidative stress (biological process, GO:0034599)
- aspf3: involved in, IDA PMID:27624005
- pkaR: acts upstream of or within, IMP PMID:16861675
- AFUA_2G05060: acts upstream of or within, IMP PMID:19148712
- sakA: acts upstream of or within, IMP PMID:16702099
- AFUA_2G03950 (Serine/threonine-protein phosphatase): acts upstream of or within, IMP PMID:24614084
- yap1 (AP-1-like transcription factor yap1): acts upstream of or within, IMP PMID:18608886; acts upstream of or within, IMP PMID:20376564
- sebA: acts upstream of or within, IMP PMID:22345349

cellular response to pH (biological process, GO:0071467)
- AFUA_1G01550 (High affinity zinc ion transporter): acts upstream of or within, IEP PMID:15879518
- AFUA_2G03860: acts upstream of or within, IEP PMID:15879518

cellular response to starvation (biological process, GO:0009267)
- AFUA_4G12850: acts upstream of or within, IMP PMID:22163332

cellular response to temperature stimulus (biological process, GO:0071502)
- AFUA_2G09290 (Antigenic mitochondrial protein HSP60): acts upstream of or within, IEP PMID:20667000

chitin biosynthetic process (biological process, GO:0006031)
- AFUA_1G06210: acts upstream of or within, IMP PMID:23844980
- chsE: acts upstream of or within, IMP PMID:9126623

chitin catabolic process (biological process, GO:0006032)
- chiB1: acts upstream of or within, IDA PMID:14523125

choline catabolic process (biological process, GO:0042426)
- AFUA_8G04090: acts upstream of or within, IDA PMID:23563483

cleistothecium development (biological process, GO:0070791)
- AFUA_4G13170 (G-protein comlpex beta subunit CpcB): acts upstream of or within, IMP PMID:25892048

conidiophore development (biological process, GO:0070787)
- AFUA_2G00660 (histidine kinase): acts upstream of or within, IMP PMID:22678624
- AFUA_1G01970: acts upstream of or within, IMP PMID:22970834
- abaA: involved in, IMP PMID:20966095
- AFUA_4G04810 (Rab GTPase SrgA): acts upstream of or within, IMP PMID:23785510
- AFUA_4G10860: acts upstream of or within, IMP PMID:22970834
- veA: acts upstream of or within, IMP PMID:22970834

conidium formation (biological process, GO:0048315)
- crzA: acts upstream of or within, IMP PMID:18298443
- AFUA_2G13260: acts upstream of or within, IMP PMID:23185496
- AFUA_4G04180 (chitin synthase): acts upstream of or within, IMP PMID:8953267
- chsG (Chitin synthase G): acts upstream of or within, IMP PMID:8736545
- wetA: involved in, IMP PMID:20966095

cytolysis in another organism (biological process, GO:0051715)
- cwhA: involved in, IDA PMID:40615579

double-strand break repair via classical nonhomologous end joining (biological process, GO:0097680)
- lig4: involved in, ISS

double-strand break repair via nonhomologous end joining (biological process, GO:0006303)
- ku80 (ATP-dependent DNA helicase II subunit 2): acts upstream of or within, IMP PMID:16400184

effector-mediated suppression of host pattern-triggered immunity (biological process, GO:0052034)
- alb1: involved in, TAS PMID:28720735

elastin catabolic process (biological process, GO:0060309)
- alp1: acts upstream of or within, IDA PMID:8500876; acts upstream of or within, IMP PMID:1495393

endocrocin biosynthetic process (biological process, GO:1900602)
- encB (Atrochrysone carboxyl ACP thioesterase): acts upstream of or within, IMP PMID:22492455
- encD (2-oxoglutarate-Fe(II) type oxidoreductase): acts upstream of or within, IMP PMID:22492455
- encA (Atrochrysone carboxylic acid synthase): acts upstream of or within, IMP PMID:22492455
- encC (Anthrone oxygenase encC): acts upstream of or within, IMP PMID:22492455

endoplasmic reticulum unfolded protein response (biological process, GO:0030968)
- hacA (Transcriptional regulator of the unfolded protein response hacA): involved in, IMP PMID:19132084
- ireA: acts upstream of or within, IMP PMID:22028661

ergosterol biosynthetic process (biological process, GO:0006696)
- NRPS4: acts upstream of or within, IMP PMID:22106303
- sidF: acts upstream of or within, IMP PMID:22106303
- sidI: acts upstream of or within, IMP PMID:22106303
- sidA: acts upstream of or within, IMP PMID:22106303
- sidH: acts upstream of or within, IMP PMID:22106303

ergot alkaloid biosynthetic process (biological process, GO:0035837)
- easK (Cytochrome P450 monooxygenase easK): acts upstream of or within, IGC PMID:22453123
- easG: involved in, IDA PMID:20526482
- easN: acts upstream of or within, IDA PMID:19672909; involved in, IDA PMID:19672909
- easF: involved in, ISS
- easD: involved in, ISS
- easA: acts upstream of or within, IDA PMID:20735127; acts upstream of or within, IDA PMID:20526482; involved in, IDA PMID:20526482
- easM (Cytochrome P450 monooxygenase easM): acts upstream of or within, IGC PMID:22453123
- easL: involved in, IDA PMID:16397874

error-free postreplication DNA repair (biological process, GO:0042275)
- rad5: involved in, ISS

establishment of cell polarity (biological process, GO:0030010)
- AFUA_3G08200: acts upstream of or within, IDA PMID:19240271

establishment or maintenance of cell polarity (biological process, GO:0007163)
- AFUA_3G06300 (Rho GTPase Rac): acts upstream of or within, IMP PMID:21183690
- AFUA_5G11230: acts upstream of or within, IMP PMID:21278230

eukaryotic translation initiation factor 2 complex assembly (biological process, GO:1905143)
- cdc123: involved in, ISS

fatty acid metabolic process (biological process, GO:0006631)
- AFUA_8G05160 (Peroxisomal membrane protein PEX13): acts upstream of or within, ISO PMID:16978390
- AFUA_1G15400: acts upstream of or within, ISO PMID:16978390
- AFUA_5G06300 (Peroxisomal membrane protein (Pex3)): acts upstream of or within, ISO PMID:16978390
- AFUA_3G08000: acts upstream of or within, ISO PMID:16978390
- AFUA_8G05240: acts upstream of or within, ISO PMID:16978390
- AFUA_2G10150: acts upstream of or within, ISO PMID:16978390
- AFUA_1G03560: acts upstream of or within, ISO PMID:16978390
